# negative regulation of meiotic nuclear division (GO:0045835)

Organism: Mus musculus
Source: miEAA, GO Annotations indirect mature

microRNAs (13):
mmu-miR-1195, mmu-miR-1946a, mmu-miR-223-3p, mmu-miR-298-5p, mmu-miR-3089-5p, mmu-miR-34c-5p, mmu-miR-5135, mmu-miR-546, mmu-miR-665-3p, mmu-miR-706, mmu-miR-709, mmu-miR-804, mmu-miR-876-5p
